Organism: Homo sapiens
Source: Enrichr library Rare Diseases AutoRIF ARCHS4 Predictions
Set type: genes associated with a disease
Resource: https://amp.pharm.mssm.edu/geneshot/

Genes (200):
UBE3C SCARF2 TPD52L2 HUWE1 SEC16A MXRA8 CUEDC1 ADAM9 SLC39A7 CKAP4 CDC42BPB CRTAP SUPT6H CHPF2 TUBB6 MYO1C NUCB1 PNPLA6 MMP14 LAMC1 AKT1 LRP1 FURIN SNX9 UBR4
BLTP2 SBF1 PKM EIF3B PLEKHM2 PRRC2A UPF1 MYO9B KIF1C LMNA EHD2 DVL1 MOGS ARHGEF11 ERF VASN ZDHHC5 ZNF865 ATP13A3 ATXN7L3 TRAM2 TFE3 NIBAN2 AKT1S1 LAMP1
KIFC3 GTF3C1 SZRD1 DDR2 INF2 RANGAP1 SCAF1 ECE1 CYTH3 PRPF8 PLXNB2 CDC42EP1 SEC61A1 PTPN23 MGAT1 ITGB5 PIEZO1 TSPAN4 REXO1 NOP9 MINK1 CRIM1 PPP1R12C LAMB2 ANAPC2
DYNC1H1 ACTN1 HMGXB3 WDR1 CIC ISY1-RAB43 RRBP1 ITGB1 ACTN4 SURF4 BCAR1 KDM5C MAP4 SLC12A4 LRRC59 ABCC1 RAD23B GPR107 ANXA11 TLN1 CD151 LRP10 TMEM127 PXDC1 PLOD1
INTS1 CAPN2 SUPT5H MYO1E SLC4A2 NOMO1 TRIO U2AF2 TBC1D2B UBE2Z FRMD6 CAPNS1 P4HB FLII GALNT2 CD81 CLPTM1 RPTOR INPPL1 NPLOC4 TPM4 FKBP10 CARM1 ZC3H7B DNM2
KIRREL1 NCOR2 ATP2A2 CAVIN1 HEG1 SNX33 GCN1 RAB35 BCL9L PXN EFEMP2 SBNO2 BAG6 ARHGEF2 SQSTM1 CHMP4B MICAL2 SMTN PHRF1 MRC2 SERPINH1 CTNNA1 TIMP2 ANKRD52 GNB2
DAPK3 GRINA HDLBP SYDE1 ARHGAP35 CNOT12 NOTCH2 ABL1 MGAT4B LTBP2 LASP1 TAOK2 HNRNPUL1 AP3D1 NACC2 MAFG EXT1 SH3BP5L PVR TMEM63B GBF1 RAB11FIP5 DLST TRAF7 CLIC4
FAM168B PCNX3 POFUT2 TBC1D9B CLUH SEPTIN9 GPC1 MAPKAPK2 EIF4G1 RAPGEF1 EVC CENPB SMG5 MAFK FBRS FLNA NACC1 MYH9 MPRIP SDF4 MYOF GANAB NDST1 SHC1 NFE2L1

Gene list: Congenital amputation
